Relations of Homo sapiens IL27RA in curated interaction databases, through Pathway Commons

IL27RA interacts with AP1G2 (IntAct/BioGRID) [PMID 28514442, 33961781]; B4GALT1 (IntAct/BioGRID) [PMID 28514442, 33961781]; B4GALT5 (IntAct/BioGRID) [PMID 28514442, 33961781]; BRICD5 (IntAct/BioGRID) [PMID 32296183, 33961781]; CANX (IntAct/BioGRID) [PMID 28514442, 33961781]; CELSR2 (IntAct/BioGRID) [PMID 28514442]; CLDN2 (IntAct/BioGRID) [PMID 32296183]; CLN6 (BioGRID) [PMID 33961781]; DAD1 (BioGRID) [PMID 33961781]; DEFB121 (IntAct/BioGRID) [PMID 32296183]; DEPDC1 (IntAct/BioGRID) [PMID 28514442, 33961781]; DERL3 (IntAct/BioGRID) [PMID 32296183]; DNAJC18 (IntAct/BioGRID) [PMID 28514442, 33961781]; EBI3 (BioGRID/HPRD) [PMID 12121660]; FGFR1 (IntAct/BioGRID) [PMID 28514442]; FNDC3A (IntAct/BioGRID) [PMID 28514442, 33961781]; GALNT15 (IntAct/BioGRID) [PMID 32296183]; GLMN (IntAct/BioGRID) [PMID 28514442]; GLT8D1 (BioGRID) [PMID 33961781]; GNB2 (IntAct/BioGRID) [PMID 28514442]; HLA-A (IntAct) [PMID 28514442]; HLA-B (BioGRID) [PMID 33961781]; HLA-C (BioGRID) [PMID 33961781]; HLA-DRB3 (BioGRID) [PMID 33961781]; IL27 (BioGRID/HPRD) [PMID 12121660].
IL27RA interacts with ITM2B (BioGRID) [PMID 33961781]; JAK1 (BioGRID) [PMID 12734330]; KIDINS220 (BioGRID) [PMID 33961781]; KLRG2 (BioGRID) [PMID 33961781]; LENG8 (IntAct/BioGRID) [PMID 28514442]; LMAN2L (BioGRID) [PMID 33961781]; LRFN1 (BioGRID) [PMID 33961781]; LRP11 (IntAct/BioGRID) [PMID 28514442]; MAPK8 (HPRD) [PMID 12734330]; MFSD5 (IntAct/BioGRID) [PMID 32296183]; MICA (BioGRID) [PMID 33961781]; MINPP1 (BioGRID) [PMID 33961781]; MT-CO1 (IntAct/BioGRID) [PMID 28514442]; NDC1 (IntAct/BioGRID) [PMID 28514442]; NRP1 (IntAct/BioGRID) [PMID 28514442]; ODR4 (BioGRID) [PMID 33961781]; PLD6 (IntAct/BioGRID) [PMID 28514442, 33961781]; PLXNB2 (IntAct/BioGRID) [PMID 28514442]; POTEE (IntAct/BioGRID) [PMID 28514442, 33961781]; PRSS8 (BioGRID) [PMID 33961781]; RHBDD3 (IntAct/BioGRID) [PMID 28514442, 33961781]; SCN3B (BioGRID) [PMID 33961781]; SFTPC (BioGRID) [PMID 33961781]; SLC38A5 (BioGRID) [PMID 33961781]; SLC41A2 (IntAct/BioGRID) [PMID 32296183].
IL27RA interacts with SRPRA (IntAct/BioGRID) [PMID 28514442, 33961781]; ST3GAL4 (BioGRID) [PMID 33961781]; STAT1 (BioGRID/HPRD) [PMID 12734330]; TMEM30A (BioGRID) [PMID 33961781]; TMEM30B (IntAct/BioGRID) [PMID 28514442, 33961781]; TMX1 (IntAct/BioGRID) [PMID 28514442, 33961781]; TMX4 (IntAct/BioGRID) [PMID 28514442, 33961781]; TNFSF18 (BioGRID) [PMID 33961781]; TNFSF9 (IntAct/BioGRID) [PMID 28514442, 33961781]; TUBB8 (BioGRID) [PMID 33961781]; UFSP2 (BioGRID) [PMID 33961781]; ULBP3 (IntAct/BioGRID) [PMID 28514442, 33961781]; YIPF6 (IntAct/BioGRID) [PMID 32296183]; ZDHHC12 (BioGRID) [PMID 33961781]; ZDHHC6 (BioGRID) [PMID 33961781].